Organism: Schizosaccharomyces pombe
Source: PomBase single-locus phenotype annotations

Genes whose perturbation gives this phenotype (2):
- bch1 (ChAPs family protein): bch1delta (deletion, microscopy) PMID:39540318
- cfr1 (CHS5-like protein Cfr1): cfr1delta (deletion, microscopy) PMID:39540318

Phenotype: abolished protein localization to cell cortex of cell tip during cellular response to osmotic stress
A cell phenotype observed in the vegetative growth phase of the life cycle in which the localization of a protein to the cell cortex of one or both cell tips does not occur during a cellular response to osmotic stress.
Identifier: FYPO:0008376
Parent terms: is a abolished protein localization to cell cortex of cell tip during vegetative growth
